Organism: Homo sapiens
Source: Gene Ontology annotations
Aspect: biological process
Evidence codes: IEA electronic annotation; IMP mutant phenotype; ISS sequence or structural similarity; TAS traceable author statement

Genes annotated directly (8):
- ARC (activity regulated cytoskeleton associated protein): involved in, ISS; IEA
- CALM1 (calmodulin 1): involved in, IMP PMID:37787765
- GRM5 (glutamate metabotropic receptor 5): involved in, IEA
- IQSEC2 (IQ motif and Sec7 domain ArfGEF 2): involved in, IMP PMID:37787765
- LRRC7 (leucine rich repeat containing 7): involved in, ISS
- MAPT (microtubule associated protein tau): involved in, TAS PMID:28386764
- PENK (proenkephalin): involved in, ISS
- SHANK3 (SH3 and multiple ankyrin repeat domains 3): involved in, ISS (occurs in hippocampal neuron) PMID:21795692

Further genes annotated to more specific terms (9):
- ADCY8 (adenylate cyclase 8)
- AGER (advanced glycosylation end-product specific receptor)
- APP (amyloid beta precursor protein)
- CBLN1 (cerebellin 1 precursor)
- FMR1 (fragile X messenger ribonucleoprotein 1)
- GRID2 (glutamate ionotropic receptor delta type subunit 2)
- KCNB1 (potassium voltage-gated channel subfamily B member 1)
- LILRB2 (leukocyte immunoglobulin like receptor B2)
- STAU2 (staufen double-stranded RNA binding protein 2)

GO term: regulation of long-term synaptic depression
Any process that modulates the frequency, rate or extent of long term synaptic depression.
Identifier: GO:1900452
Synonyms: regulation of long term synaptic depression
Parent terms: is a regulation of synaptic plasticity
Regulates: regulates long-term synaptic depression
Child terms with annotated genes: negative regulation of long-term synaptic depression (2); positive regulation of long-term synaptic depression (8)
